# EMODIN

Organism: Homo sapiens
Source: Harmonizome dataset DGIdb Drug Targets 2026
Set type: drug
Association: protein-drug associations by data aggregation and curation
Measurement: association by data aggregation

A member of the class of hydroxyanthraquinones that is 9,10-anthraquinone which is substituted by hydroxy groups at positions 1, 3, and 8 and by a methyl group at position 6. It is present in the roots and barks of numerous plants (particularly rhubarb and buckthorn), moulds, and lichens. It is an active ingredient of various Chinese herbs. (Chemical Entities of Biological Interest Ontology, CHEBI_42223)

Genes (26):
PTP4A3, TGFB1, BRCA1, PIK3CG, ERBB2, AHR, THPO, CXCL8, RORC, MPHOSPH8, PIK3CA, APEX1, POLB, CBX1, FEN1, ALDH1A1, CYP2C9, KDM4A, MAPT, TP53, CYP2C19, CYP2D6, NFE2L2, EHMT2, CYP3A4,
AR

Link: https://dgidb.org/results?searchType=drug&searchTerms=EMODIN
